Organism: Homo sapiens
Source: DSigDB
Evidence: kinase inhibitor profiling, MRC panel

Targets (1):
- RIPK2 (receptor interacting serine/threonine kinase 2): 10.0% of control activity at 10.00uM

Compound: SB-431542
